Set: KARS
Species: Homo sapiens
Database: Harmonizome dataset Pathway Commons Protein-Protein Interactions
Description: lysyl-tRNA synthetase. Aminoacyl-tRNA synthetases are a class of enzymes that charge tRNAs with their cognate amino acids. Lysyl-tRNA synthetase is a homodimer localized to the cytoplasm which belongs to the class II family of tRNA synthetases. It has been shown to be a target of autoantibodies in the human autoimmune diseases, polymyositis or dermatomyositis. Alternatively spliced transcript variants encoding different isoforms have been found for this gene. [provided by RefSeq, Jul 2008] (NCBI Entrez Gene Database, 3735)
Link: http://www.ncbi.nlm.nih.gov/gene/3735
Set type: interacting protein
Association: protein-protein associations from low-throughput or high-throughput protein-protein interaction data
Measurement: association by data aggregation

Genes (2056):
PCBD1, ATP1A3, MRPL1, DHRS2, WIPF1, RPL13, DDX46, EXOSC1, PKN1, ITGA4, PRORP, CCT6A, AARS1, ACTC1, SFXN1, PARS2, DDX55, TMPO, JMJD6, DYNLRB1, AQR, POLR2B, DSP, RBFA, ZC3H7B,
CNP, RFC2, MTA2, ERAL1, MRPL32, PABPC1, ESYT1, DHX37, IGHM, DNM1, CCT5, CNBP, H2AZ1, LOX, SNRPB2, NAP1L4, RBBP4, CCNT1, RPS18, DDX1, TMED2, NPM1, POLR2A, F7, RPS25,
RPA2, ACAD9, MARK4, GPR158, PPP2CA, MAP3K5, LBX2, SCRIB, EIF3E, NIPSNAP1, NUP155, AIMP2, CDC42, ATP5PD, SQOR, FLOT2, PRPF4, NSUN4, RANBP2, SYNE1, UTP23, RPLP0, MRPS28, ATIC, TPP1,
FAF2, PHF5A, EIF5B, DNAH8, POLR3A, PRR11, ANP32A, EIF2S3, DNAJA1, EXOSC4, ZCCHC3, KRT4, PSMD11, HMGB2, MAP3K7, HNRNPF, TNR, ELFN1, DIMT1, U2AF1, HOXA10, TNPO1, MATR3, NUP205, MTFMT,
EPC1, LUC7L2, ARF1, SNRPA, ERI1, LARP4, CYFIP2, YBEY, BROX, CAPRIN1, MTG1, COL8A1, MRPL2, ALKBH5, VPS35, PRRC2A, DNAH1, NELFB, TUT4, ALDH18A1, PRKACA, ARL2, RPL24, RBM26, UTP14A,
BMP2K, EEF1E1, BAHCC1, DLAT, DYNC1LI1, PSMC2, TP53BP1, RPS7, AHNAK, XYLT1, EP400, KRT24, FBXO22, PSMD6, SNX19, NIF3L1, IKBKG, NAPG, SNRNP200, DKC1, KANK2, PDIA6, EIF5, RECQL, TCP1,
FOSL2, GNL3, UBTF, AKAP8, NAPA, HSPA8, RPL7A, THOC6, ST13, COBLL1, STOML2, KTN1, EEF1D, PRPH, BMS1, NUP98, GPKOW, SF3B1, FAM91A1, CAND1, PFN2, MIF, SPATA31H1, TIAL1, CSF1,
ALDH9A1, ASCC3, AP2M1, HNRNPA1, TSR2, MARCKS, MRPL47, HSD17B10, KRT7, KBTBD6, DDX39B, PRKCI, NAE1, BRD10, SHMT2, BCL2L2-PABPN1, DBR1, POLRMT, DYNC1I2, ATM, TRA2A, PDIA4, MRPS12, RPS14, PRDX6,
SUMO1, PHB2, PITX2, MRPS31, H2BC21, FKBP8, UBE2N, APOB, RPL10, NOP53, CSTF1, MET, CARD9, CHMP2A, RBFOX2, RPL28, RAB11FIP5, SPATS2L, NOC4L, ADK, PRR4, TUBB, PKP1, MRPL54, PTCD1,
MAP4, CKB, TOX4, MRPL15, CLNS1A, DNAJC9, SRSF3, DDX5, VTN, FRMPD4, EPB41L2, SNRPD3, UNC80, RIMS2, MRPS25, LUC7L, AAMP, TENM3, CEP55, SYK, CLTB, SERPINH1, RPL21, NDUFV1, GDI2,
MAP1S, H1-10, DDX18, EEF1B2, POLR3C, CPSF1, SFXN3, RPS21, ATP5F1A, ITGB2, EXOSC10, POP1, FAU, TUBA1C, ACADVL, MRPS7, NQO2, KRT2, VPS26A, GPC6, PGAM2, PSMA6, FZR1, CLTCL1, RXRB,
ISCA1, SCFD2, CDC5L, ERP44, MRPL9, XRCC4, IMP3, CLPX, ETV6, ACTL6A, RFC3, IFI16, HADHB, SLC25A10, RPS5, ZWILCH, SERPINB8, ZNF703, DOK1, LSG1, DECR2, S100A16, SRSF5, ZBTB40, CDC26,
MFHAS1, GTF2E1, VASP, NOMO2, PSMA7, NOLC1, KRT33B, CMYA5, MDH2, GEMIN4, XPO7, NDUFA13, ASCC2, SAMHD1, FLNA, RPL18, FRS3, SSRP1, EIF5A, CTPS2, RAN, EPB41L1, SRRT, IPO4, RPN1,
VCP, SDHA, FRMD6, NOB1, PRDX2, RBM19, SLC25A1, ALYREF, PLA2G4A, ZMPSTE24, DCD, TDG, AIMP1, ANP32B, MRPS6, PLOD3, SDAD1, HKDC1, XKRX, NUCLEOLIN, BRWD1, KRT76, ARHGEF4, IGF2BP2, PLOD2,
PHF6, CCDC86, CLEC11A, USP39, CASP8, APEH, CUL1, GM2A, G6PD, SDCCAG8, RPL31, SEPTIN2, DYSF, SNRPD1, NOP56, VAPA, API5, MCU, PRKAB2, SLIRP, LYZ, DSG4, DDX50, THRAP3, TMEM160,
ATP5F1D, ZC3H18, NSRP1, RPL30, MARS1, SNRPA1, FLII, CTSD, QKI, SACK1H, LIN7A, UTP3, DLD, H2AX, RPL32, NCOR2, TRUB2, CDK2AP1, RPS9, DAP3, LSM4, FIP1L1, FAM120A, ADNP, ZNF326,
HNRNPDL, SMC1A, NSUN2, DDX27, GLRX3, DHX36, CAVIN3, HSP90AB1, MYH10, CALD1, PSMG1, RAB15, HEATR3, ERLIN1, LGMN, SETX, RCN2, MRPS30, SCYL1, PRPF39, SUCLG2, GTPBP4, ABCB1, H1-5, TRA2B,
XPO4, TRRAP, DIAPH1, SNRNP70, FUBP1, TMED10, ATP6V1D, RCBTB1, ELAVL1, LARP4B, MYO1E, OPHN1, RPN2, GRK3, PPP1CB, EIF3H, SIRT7, PHGDH, KHSRP, RNMT, HSP90AB4P, FLCN, RAD50, RBBP6, CYP2C8,
MARK3, HMGB3, EPB41, GYS1, RPL37A, DNM1L, AGPAT5, OTUD4, ATAD3A, GFAP, TARS2, EMG1, TEFM, IGHG2, MRPL27, MMUT, HNRNPK, DNAJC13, HARS1, NEK9, PAIP2, CDK3, LRP1B, DNAJC10, CFAP410,
FMR1, MAX, RAB1A, HNRNPH3, RBM12, NCAPG, HNRNPH1, NUDT1, PLEC, NDUFV2, HIRA, RPL13A, ZNF541, C18orf32, LSM14A, SDCBP, PSMA4, DHX8, TRIM25, RPS8, PRKACB, NAA15, AGK, DDX23, CSTB,
THBS1, PLRG1, SMURF2, TANK, APEX1, RTCB, PABPC4, GRSF1, CASP3, AKAP1, AGRN, NME4, ABCA1, CRYBG1, PKP3, ERBIN, PRP4K, CAPZB, PABPN1, ADAMTS20, MYC, ATAD1, CHI3L1, SIK3, ATP2A3,
PRKAG2, EPN1, PPIL4, CACYBP, PRPF8, CLSTN1, RCC1, FANCM, VARS2, HNF4A, NEDD8, RPS24, RPL23, KRT17, LYAR, AZI2, IARS1, HSP90B1, RBM34, PRMT5, ZYX, MRPL43, SMARCAL1, SERPINB12, PTPN6,
PDF, KPNB1, RO60, PLK1, TRPM1, MRPL51, GLUD1, EIF4B, COPS5, ITGB1, PSMC5, ZFP91, COL17A1, MSH2, POLDIP2, RPL35, FASTKD1, NPR1, CANX, NOMO1, PRKAA2, DGAT2L7P, YAF2, CNOT3, PRKCD,
PTRH2, CENPV, FEN1, NUP210, GSTO1, SHANK2, RPL35A, OGDHL, RPL6, PRPF3, MRPL49, RPL15, BICRA, MAP1B, GABRR1, RPL37, IL1B, PIP4K2A, MIB1, NDUFS1, MAP3K11, PARN, IPO5, GTF3C1, GTF2I,
SUCLA2, MRPS27, CSMD2, MAPK14, RPS23, IMPDH2, IGKV1-5, NOC3L, CCT8, SEC24C, TMEM109, AHSA1, UBA7, MAGI1, PSMA2, BAG6, RPUSD3, PDHB, CTR9, TAF15, PLIN3, GALK1, QPCT, EIF3A, MSN,
HSP90AA1, GOLGA2, RRM1, NSMAF, RPS6KA6, CUL4B, RASAL3, MED12L, SMYD4, CYFIP1, ZFR, DDX20, AIFM1, ACTA2, PSMA5, PPP3CB, LUC7L3, ADD3, RBM39, ILF2, STAU1, NUMA1, BAG2, PRKCA, PRPF31,
DHX58, HCFC2, TUBB6, FHOD1, STOM, METTL1, TMED9, WDR62, KRT19, EIF2AK2, NUFIP2, RPS11, ANKFY1, RPS17, CNOT1, MTIF2, NME2, TSN, CCT2, PRKAB1, SLC1A3, PDCD6, DUSP15, RAB7A, AP2A1,
POLG, UQCRFS1, ABCF1, PRDX4, HSP90AA2P, ASF1A, MRPL48, CSTA, HSPA1L, TPH1, SRSF6, MRPL44, RBBP7, RPS10, COXFA4, CPSF6, RARS2, TRIM45, KEAP1, NUDC, MRPS22, H1-4, ZZEF1, AURKB, RPL27,
DIS3, TRMT6, CLPB, POLR1C, POLD1, TFRC, SPTBN1, ACTR3, TMPRSS11A, STAT3, RPS29, XPO1, SLC25A24, METTL17, PFKP, GARS1, PABPC3, DDX17, FXR1, RPL4, YWHAH, PDXK, CAMK2G, MRPS24, EIF3F,
KLF10, RPL8, ATG7, GANAB, CNTN5, INSM1, RBM15, CUL4A, MACF1, CAPN2, DDB1, MRPS16, NONO, DCTN2, CHAF1B, USP15, MRPL50, FER, VDAC1, CDK4, HNRNPL, PKM, ACTN1, SNU13, RFX7,
ECH1, FZD10, CYP2U1, ADD1, PPID, RAB33B, DSC2, COPG2, GNAS, TRMT2A, MCTP2, OBSCN, NRF1, MOGS, RPS6KA2, ZNF106, PSMB3, CAP1, GUCY2F, NPC1L1, ALDH1B1, MUC3A, GEMIN5, ZNF787, MRPL39,
CTNND1, ACTB, ARID5B, RPLP2, RPL12, PRKAA1, TKT, MTDH, CFL1, GMPS, DHCR24, PELP1, SMTN, RAE1, HSPG2, PDLIM5, SERPINB4, GTPBP10, CAMK2D, LDHA, MRPL19, CDK5RAP2, CTCF, RPS15A, RBM42,
MRPL55, ACLY, MATN4, KIDINS220, PTK2B, SSBP1, EIF5A2, RPS2, KRT14, SRPK1, WDR5, ACTBL2, CYP4Z2P, MRPL58, RCC1L, RAB11B, NELFE, RPS4Y2, IGF2R, GSN, DACT1, COPA, CSNK2B, MRPS35, HSPH1,
MRPL17, ATP1A2, GSTK1, CCAR1, HNRNPLL, CSNK1A1, RPS3A, DHX38, PDAP1, ABCD1, CTSA, LASP1, MIDEAS, AHNAK2, KRT31, BZW2, CRYZ, USP36, FASN, DPY30, PIK3R3, NCOA7, DUT, POP5, TUBAL3,
CHTOP, MPO, UHRF1, PRPS2, KRT73, RPS4Y1, PPP2R3B, MRPL10, KIF5A, NOA1, HDAC6, RPL10L, FLNB, PSMD14, H1-0, NIPSNAP2, SNAP23, TAGLN2, SQSTM1, ARHGEF1, SNRPC, MRPL4, POLR3D, RARS1, RRP12,
ARRB1, TMLHE, MARK2, GPI, POLR2C, ATP2B1, ARFGAP1, CEP170, ZNF740, YWHAZ, YTHDF3, RPL36A, ERLIN2, ATP6V1A, YTHDF2, NCAPD3, GADD45GIP1, RPS6, GSK3B, PRKAG1, DECR1, CLIC1, AP3B1, LSM1, CDC37,
CACNA1G, C1QBP, WASHC5, LARP1, ARPC3, PSMD13, RBM14, EIF3G, CUL3, ACACA, SOX15, NAIP, ILKAP, EIF4A1, KRT10, HNRNPC, CAPZA1, MRPL14, HSPA4L, PEG3, BCAS2, SART3, MELK, KRT85, PML,
MTPAP, SCAMP3, IL16, RPS6KA4, EIF3D, HMGB1, PDCD10, ATP5F1B, TUFM, TNIK, ATAD3B, YWHAG, CNOT11, DDX3Y, FUS, DYNC1H1, PRDX1, SACS, TRIP13, TEX2, SLC25A11, MCM3, YME1L1, PDIA3, IMMT,
GART, UBD, TPM3, TTLL12, HEXIM2, SOD1, A1CF, DDX28, HMGA1, IDI1, MAPK8, RAB35, ALDOC, SCCPDH, OPLAH, PAFAH1B2, TFAM, SNRNP27, MARK1, NCOR1, COLGALT1, MTRF1, PFKL, NFATC2IP, RPL17,
MRPS17, MRPL37, HK1, HSPA7, ME2, ESF1, PRDX3, STIP1, RPS20, H1-3, GNAO1, YWHAQ, NAT10, SCAF4, MUC5AC, ATP6V1G2, ABCD3, CBR3, HAT1, NDUFS2, TPR, DYNLL1, RUNX2, MGME1, MAGEB10,
PNPT1, CPSF2, ASPH, FNIP1, PSMC3, HPSE, EIF4A2, PARP1, AUH, RPS19BP1, MRPS21, DPF2, PPL, GTF3C2, SF3A2, EEF1A1, RDX, PPT1, EIF3K, SMARCC1, OGDH, MAP7D1, FN1, AZGP1, SRSF2,
CCT3, SMC6, TRMT61B, BCAP31, RPL3, MAPK1, SRSF4, PPP2R2B, HP1BP3, TSLIG3A, GALE, PPP1R10, TXN, TUBB8, GAPDH, NDUFAF3, IKBKB, SUB1, MAP3K1, PTGES3, PALD1, DUS3L, PDS5B, HOXB5, DDX54,
PSMD1, FTSJ3, ECI1, STXBP2, MTRES1, CCDC88C, TOP1, NIBAN1, M6PR, COPB2, SCN1A, FGFBP1, MRPS11, GNAI3, PSPC1, FTO, TLN1, NOM1, SUPV3L1, AFDN, ECPAS, AGBL1, ZC3H15, GEMIN2, TUBB4A,
ATP2A1, SRPRA, PMPCA, WDFY3, ACADM, LSM2, DDX24, MRPL21, POLD3, MRPL40, KRT9, ATG16L1, TUBB4B, CDC42EP1, SREK1, TSLIG2, NFKB1, ACTN4, CDKN2AIP, ZNF586, HDAC1, H1-2, ITGAL, KRT8, MCM6,
H3-3A, RPL18A, NUAK1, HNRNPA0, MALSU1, ARHGEF2, KIF12, PPP2CB, RPL26L1, DARS2, KRT35, DIP2B, SAFB2, SRP14, KRT15, OTULINL, LCP1, ATP2B3, PPIP5K2, MRM1, PIAS1, PRRC2C, MTHFD1, MYO18A, MAP4K4,
MRE11, ISY1, CAT, LARS1, TTBK2, ETFA, TSLIG3B, ERH, SFPQ, RBM3, LAMB1, RANBP6, CNOT4, HRNR, SLC7A5, CARS1, FLAD1, DBT, PSMD4, HARS2, DENND3, SERPINB13, RAB39A, GAR1, PI4KA,
XRCC5, MRPS5, GRPEL1, LGALS3BP, NSF, TRMT10C, STX4, UQCRC1, SERBP1, LAD1, MRPS18B, SMARCA4, SPR, ATP1A1, MRPL13, RBMXL2, WDR45B, ITGAV, MCCC2, FAM117B, HEXIM1, BRIX1, LRRC8C, STON2, PFN1,
GFPT2, UBE2M, PCBP2, JUN, FBL, COMT, ETV3, LAMA5, DHX30, U2AF2, HSPA6, LUZP1, RPL22, HMGCS1, LIMS1, HSP90AB2P, LRBA, VIM, GABARAPL2, H2AC1, OLA1, MDN1, IK, BUB3, MRPL18,
HSPB1, JUP, EFTUD2, CLTC, ILF3, CSNK2A1, ILK, IGF2BP1, HDLBP, DNAJB1, BUD23, KCNG3, KMT2A, VDAC2, SEC11C, ATG4B, MDM2, SF3B3, PDLIM4, MCM4, HS2ST1, GTF3C4, FSCN1, EIF4H, ATG3,
DDOST, PSMD2, SRSF1, LSM14B, PTCD3, PYCR2, ACOT9, ARG1, AURKA, LCN12, KRT82, PSMD3, WBP2, TNS2, MRPL20, RPSA, SEPTIN9, RRP1, TK1, RPL38, COPB1, LSM12, DDX42, DHX9, SEC24B,
TUBB1, PBXIP1, ANXA1, VSIG8, RPP38, LSM7, MRPS34, LANCL1, DOCK8, RBMX, P4HB, PATL1, RPS12, TIMM50, AMPD1, HEBP1, SLC25A6, PSMA3, S100A11, NXF1, MMAB, HNRNPUL1, ARID4B, SUN2, ATP2A2,
MRPL11, IKBIP, IPO7, RUVBL2, PTBP1, BPTF, RPL29, TGM2, SLC1A5, STK3, KIF5C, TRMT1, ZCCHC8, TAF2, ATP2B2, KRT16, HSDL2, PYGL, EHHADH, WDR77, SAMD9L, KALRN, VPS28, PRPF6, MCF2L2,
LONP1, LLPH, SMCHD1, EPRS1, POLR1A, KCNAB2, GNA12, NOP16, NCSTN, CLGN, PURA, LRRC47, TNRC6B, ITGA5, RFC4, HSPA5, NCKAP1L, TXLNA, TEX10, AGO1, CUL5, EIF3M, ACTG2, PEG10, IPO8,
SLC25A3, ALPK3, SMARCC2, ZNF354B, DIRAS2, THUMPD1, UTRN, EIF2S2, POLR2E, CYRIB, KRT13, NRDC, MYO1D, STK10, SSR4, PPP1CC, RBM28, TGM1, PSMC4, QPCTL, DHX16, MRM3, C19orf53, ANXA4, UBE2L3,
MRPS10, AP1B1, SIPA1L3, TRMT112, CFAP91, MED1, RBM27, ACACB, ATP1A4, DDR1, MYL4, LRRC59, ATP6V1B2, NCBP1, PYCR3, COX4I1, TNFRSF18, SLC27A2, DPM1, AHCY, CPT1A, MTPN, ABT1, STAT1, UBAP2L,
GABARAPL1, ITGB4, GOLGB1, EIF3I, TP53, NIP7, PPIA, PES1, SMARCB1, C4A, MRPS18A, CLIC2, NOP2, CCDC124, CLIC5, PAFAH1B1, RRP1B, LMNA, EGFR, LIG3, ATP5PB, FCF1, SRSF7, ZC3HAV1, EEA1,
PRG4, EWSR1, DHX15, MPHOSPH10, SNRPG, MRPS18C, KRT6B, GNAL, EXOSC6, NOC2L, CROCC, SUPT16H, MRPS14, RPS26, RPL10A, TARS1, DAZAP1, LPCAT1, KRT71, SMARCA5, EEF1G, EIF3L, MRPS23, MRPL46, ATL3,
SGO2, MRPL22, PACS1, DDRGK1, PGD, ACTN3, PPP2R1A, RPS27, RRS1, KRT6C, LIMA1, RPS19, NDUFA2, NFIL3, TRIM28, RANGAP1, DTYMK, PSMB2, EML4, MOV10, MCM2, SEC24A, CPSF7, PA2G4, CELF1,
CCT7, PRKAR1B, DNM2, SF3B4, PLEKHH1, MYBBP1A, CAD, KIAA0319, YES1, PRMT1, SEPSECS, ENO1, GPX1, ALDH3A2, RPS3, APOBEC3C, EIF4G3, MPP1, RBM17, IQGAP1, SLC25A18, TIA1, SF3A3, RPL36, YBX3,
PDHA2, DOK7, SIK2, HSPA1B, G3BP1, EIF3C, DAB2, UBE3C, RPL34, HYOU1, STRBP, CYRIA, TUBB3, LETM1, PNO1, SYMPK, HACD3, ELMO2, MAPK3, SFN, ACOT8, NUP214, SARS2, SLTM, SNRPE,
SBNO2, YAE1, HSPD1, RBM10, EXOSC3, DDX6, H2BC12L, SF3B5, UBA52, COPG1, PSMC6, SNRPF, FARS2, GVINP1, ALDH1L2, KRT3, RPL14, FARP1, EEF1A2, PLOD1, HSP90AA4P, ATP2B4, DNAJA3, TJP1, MYO1F,
CKAP5, CALCOCO2, TRIM21, THNSL1, KRT5, RPS6KA1, AP4B1, RNASEH1, NUSAP1, FDFT1, CALR, DDX51, KRT78, SET, HNRNPU, SERPINB2, MRPS15, CORO1C, HSD17B4, UPF1, H2BC14, BUB1, ANLN, SLC3A2, CKAP4,
CDV3, XAB2, OAT, ALDH2, TTC9C, BCKDHA, DDX3X, EIF2S1, SLC25A12, NEDD4, TBL2, TFPI, TWNK, IKBKE, TNK2, RPL27A, LDHB, ATP4A, DARS1, WDR11, HNRNPR, LETM2, PAICS, MRTFA, YWHAE,
RALGAPA1, PDCD6IP, SCAF11, MPG, SDF4, TRMT61A, S100A9, PRKCSH, NUP88, DDX21, CBFB, PSMD12, RPL19, ARFGEF2, CPT2, CBX3, SUMO3, ZC3H11A, CDSN, PSMG2, MRRF, SLC25A13, STK33, NECAP2, CSDE1,
TRABD2A, SDHB, FARSB, AJAP1, ARHGAP4, KPNA2, PLAA, CSTF3, NOP14, GSK3A, MPP2, TOE1, MAPRE1, CSTF2, PWP1, ACOX1, GPRC5A, HTATSF1, CASP6, CTPS1, MSH6, TSR1, ARHGEF7, SLC25A5, ZRANB2,
CCM2L, RPL11, GAK, EBNA1BP2, MRPL28, MTREX, DSG1, PECR, ANXA2, SEC61B, GLDC, LGALS1, GSTP1, RPLP1, UQCRC2, FLG2, MRPS9, ALDOA, ATP5PO, IPO9, NDUFS3, EPDR1, MRPL41, SMC4, PDK3,
TUBA1B, PRDX5, RAB5C, ATXN2L, KCTD12, STK4, DPYSL2, PKN2, CPNE1, SRSF10, SGPL1, ASAH1, CNOT10, PHF20, TIMM21, MARCKSL1, PRPF19, GTF2E2, USP10, KLB, GTPBP1, IGF2BP3, AP2B1, RPRD2, NDUFA9,
NOP9, ASF1B, GPATCH4, PMPCB, TBKBP1, ARPC4, HSPA4, PLS3, HDHD5, TF, SUPT5H, RTRAF, RAG1, EZR, FAR1, BYSL, IDH2, SUPT4H1, ATP5F1C, YWHAB, RPS15, SIPA1, S100A10, AGO2, CHLSN,
PRPF38B, SSB, ABCB7, MYL12B, HNRNPAB, AGL, SNRNP40, VDAC3, TBK1, GABARAP, RSU1, NPLOC4, H2AZ2, PICALM, CIRBP, SUCLG1, DENND6B, NME1, DDX56, AASS, LPCAT2, EIF4G1, SF3A1, SMAP2, ATAD3C,
POP4, AARS2, PDPK1, RSL1D1, CSE1L, ATXN10, ATP5MG, DLST, AAK1, RPL23A, PHB1, RPP30, APOBEC3B, RPS28, PSMD7, DNM3, LRRC15, TARDBP, IDH1, ST6GALNAC6, CYBA, RAVER1, RNH1, CARM1, KRT6A,
PDCD5, ACAT1, RAB10, KIF5B, PUS7L, PLS1, AFG3L2, KHDRBS1, MRPS26, PNPLA6, ESYT2, OXA1L, TMEM131L, ABRA, U2SURP, PIP, FOXC2, TENM2, CELF2, SHE, PUF60, XRCC6, POF1B, KRT1, ANXA7,
TFG, EXOSC9, EXOC5, PRKDC, H2BC13, SRI, NARS1, PPP1CA, CHD3, ZC3H14, HSPA9, RAP1B, LMAN2, TNPO2, TTN, MVP, LSM3, GNAI2, DDX47, PCCB, YTHDC2, CHCHD1, NACA, PADI2, NPTX2,
FASTKD2, NGRN, ABCA9, PUM3, ZNF638, MRPL24, PUS1, MAST4, PNN, RUVBL1, NAA38, FUBP3, HSPE1, SRSF9, KIF20B, H2BC11, PFDN2, TRAP1, KIF2A, VARS1, LAMB2, ALB, NELFA, HADHA, POLR1G,
MLEC, ACOT13, RACK1, AKR1C1, PPA2, MYH9, KRT75, LIN28B, SYNCRIP, SEC23B, KRT80, COPE, TJP2, LRPPRC, EPS15, STRAP, EEF2, USP48, GTF3C5, ENO2, YARS2, TECR, MAGT1, EIF3B, MICU1,
SRPRB, XRN2, IDS, MRPL16, HNRNPM, GRB7, SH3BP1, BCLAF1, CRKL, RPS4X, ERGIC3, CNN2, AGPAT1, GNAT3, MICU2, POLR2I, TGM3, LGALS7B, TRIM29, CD37, PSMB4, SART1, KLC1, CALML5, MRGBP,
DST, DRG1, ATP6V1H, SEC23A, PPP2R2A, NARS2, NAV3, GFPT1, PCBP1, MTHFD1L, NUDT21, CAMKK2, DHCR7, LLGL2, ZFHX3, RPA1, COQ8A, RPL26, POLR2H, TUBA4A, CUL2, FERMT3, RTCA, MCAT, CCT4,
KRT77, VBP1, TMC1, CORO7, FLOT1, UBA1, PIGK, DYNC1LI2, SERPINB3, SRP9, PCNA, PCMT1, RALY, RAMAC, PSMB5, RBM4B, ZBTB18, PLCD3, AP2A2, RAP2B, RPL7, HPRT1, RNPEP, SURF4, GYG1,
YBX1, PSMC1, LSM6, SUMO2, PSMB1, PIM1, NELFCD, RAC1, MRTO4, RPS6KA3, ZW10, HNRNPH2, PGAM5, SEC22B, KRT18, SF3B2, HNRNPA2B1, PIAS2, IRGQ, LIN7C, CTBP1, RFC5, RPUSD4, CWF19L1, SEC63,
BUD31, POLD2, CAVIN1, ZC3H4, SPTAN1, TMEM214, GUF1, AIFM2, NDUFS8, RPL5, SNRPB, MSI2, XPOT, SMU1, H2AC4, UFL1, USP7, EXOSC5, ALAD, PREX2, MRPS2, RPS27L, ACTG1, ARF6, HNRNPA3,
H1-1, TFB1M, G3BP2, QARS, UBE2S, GNL2, DNAJB12, PDHA1, GCN1, TFB2M, RPS16, ERCC4, NBR1, MYL6, STXBP3, NOP58, TNK1, THOC2, STBD1, SMC2, SRSF11, GRK2, GTF2B, RUNX1, GRWD1,
PUS7, SH3RF1, DSC1, H4C6, SNRPD2, RBM22, KYAT3, HNRNPD, ANK2, ACTN2, EPPK1, UBC, EIF4E, PRKCB, HNRNPUL2, SLC25A4, NMT1, CAMK1D, PTBP3, SND1, PUSL1, XRCC1, RRBP1, SF1, MRPL12,
PGK1, GNA13, RCC2, GTF3C3, SAR1A, TRAK1, RPS13, ULK3, TBC1D2B, DNAJA2, NHP2, NAP1L1, PEBP1, LYN, BABAM2, CORO1B, RPTN, MAP1A, FBXO6, SH3RF2, RFC1, WDR6, VCL, MCM5, EIF2A,
UBA5, MRPL3, S100A8, POLDIP3, CPSF3, NDUFA5
